Relations of Homo sapiens AKR7L in MSigDB transcription factor motif sets, through Pathway Commons

AKR7L has its expression controlled by GATA1; STAT6; TFDP1.